Organism: Homo sapiens
Source: Harmonizome dataset GO Biological Process Annotations 2023
Set type: biological process
Association: gene-biological process associations from curated gene annotations
Measurement: association by literature curation

Genes (24):
- BANK1 (B cell scaffold protein with ankyrin repeats 1)
- CTSG (cathepsin G)
- DUSP3 (dual specificity phosphatase 3)
- FCGR2B (Fc gamma receptor IIb)
- FGL1 (fibrinogen like 1)
- FOXJ1 (forkhead box J1)
- GPNMB (glycoprotein nmb)
- IL4I1 (interleukin 4 induced 1)
- ILDR2 (immunoglobulin like domain containing receptor 2)
- JAK3 (Janus kinase 3)
- LAPTM5 (lysosomal protein transmembrane 5)
- LAX1 (lymphocyte transmembrane adaptor 1)
- LGALS3 (galectin 3)
- LST1 (leukocyte specific transcript 1)
- MICA (MHC class I polypeptide-related sequence A)
- PAG1 (phosphoprotein membrane anchor with glycosphingolipid microdomains 1)
- PIBF1 (progesterone immunomodulatory binding factor 1)
- PTPN22 (protein tyrosine phosphatase non-receptor type 22)
- SAMSN1 (SAM domain, SH3 domain and nuclear localization signals 1)
- SOX11 (SRY-box transcription factor 11)
- TIGIT (T cell immunoreceptor with Ig and ITIM domains)
- TIPE2 (TNF alpha induced protein 8 like 2)
- TNFAIP3 (TNF alpha induced protein 3)
- VTCN1 (V-set domain containing T cell activation inhibitor 1)

Gene list: negative regulation of lymphocyte activation
Any process that stops, prevents, or reduces the frequency, rate or extent of lymphocyte activation. (Gene Ontology, GO_0051250)
Link: http://amigo.geneontology.org/amigo/term/GO_0051250
